Organism: Mus musculus
Source: MSigDB 2026.2.Mm, GO biological process

Members (161):
A4galt, Abca7, Abcd1, Abcd2, Agrn, Ahnak, Akt1, Akt2, Ank2, Ank3, Ano3, Ano4, Ano5, Ano6, Ano7, Ano9, Anxa2, Ar, Arl8b, Asap1, Atg9a, Atg9b, Atp10a, Atp2a2, Atp8b1,
Baiap2, Baiap2l1, Baiap2l2, Bin1, Bin2, Bin3, Casp1, Casp14, Casp7, Cav1, Cav2, Cav3, Cavin2, Chmp1a, Chmp1b, Chmp2a, Chmp2b, Chmp3, Chmp4c, Chmp5, Chmp6, Chmp7, Cln3, Clptm1l, Clu,
Cnp, Col5a1, Col6a1, Crb1, Csrp3, Cxcr4, Degs1, Degs1l, Dmkn, Dnm2, Dysf, Ehd2, Emp2, Epb41l3, Fa2h, Fasl, Fat4, Fer1l4, Fer1l5, Fer1l6, Flot1, Fnbp1, Fnbp1l, Grxcr1, Gsdmd,
Gsn, Gzmb, Gzmc, Hdac3, Ilk, Iqgap1, Large1, Mafb, Micall1, Mtss1, Mtss2, Myh10, Myh9, Myof, Myrf, Ndrg1, Nherf1, Nox1, Osbpl2, Otof, P2rx7, Pacsin1, Pacsin2, Pacsin3, Pals1,
Plec, Plscr1, Plscr1l1, Plscr2, Plscr3, Plscr4, Plscr5, Prf1, Prx, Psap, Pten, Ptprc, Rab3a, S100a10, S100a9, Serinc2, Serinc3, Serinc5, Sgip1, Sh3gl2, Sh3glb1, Sh3tc2, Slc4a1, Smpd1, Snx18,
Snx33, Snx9, Sod1, Spta1, Sptb, Sptbn1, Stx2, Stx4a, Stxbp1, Sypl2, Syt1, Syt11, Syt7, Sytl4, Tgfb2, Tlcd1, Tlcd2, Tmeff2, Tmem41b, Tmem63b, Trim72, Trip10, Trpc5, Ugcg, Vdac2,
Vmp1, Vps4a, Vps4b, Wasl, Whamm, Xkr4, Xkr6, Xkr7, Xkr8, Xkr9, Xrcc4

Set: GOBP_PLASMA_MEMBRANE_ORGANIZATION
plasma membrane organization
Exact source: GO:0007009
